TMEM50B (Homo sapiens): relations recorded in MSigDB transcription factor motif sets

TMEM50B has its expression controlled by ESRRA; JUN; MTF1.